Pelagodroma marina: curated Gene Ontology annotations
Source: UniProt-GOA
Evidence codes: ISS sequence or structural similarity

mitochondrial inner membrane (cellular component, GO:0005743)
- MT-CYB (Cytochrome b): located in, ISS
